mitochondrial ribonuclease P complex
Danio rerio, Gene Ontology annotations

A ribonuclease P complex located in the mitochondrion of a eukaryotic cell, where it catalyzes the 5' endonucleolytic cleavage of precursor tRNAs to yield mature tRNAs. The subunit composition of mitochondrial ribonuclease P complexes varies between species. The complex contains a single RNA molecule and a single protein molecule in yeast (PMID:12045094), but comprises three proteins and lacks an RNA component in humans.

Identifier: GO:0030678
Synonyms: mitochondrial RNase P complex
Parent terms: is a ribonuclease P complex; is a mitochondrial protein-containing complex
Aspect: cellular component
Evidence codes: IBA biological aspect of ancestor

Genes annotated directly (1):
- prorp (protein only RNase P catalytic subunit): part of, IBA
